Organism: Homo sapiens
Source: Harmonizome dataset Pathway Commons Protein-Protein Interactions
Set type: interacting protein
Association: protein-protein associations from low-throughput or high-throughput protein-protein interaction data
Measurement: association by data aggregation

Genes (81):
- GINS2 (GINS complex subunit 2)
- STK38 (serine/threonine kinase 38)
- MDM2 (MDM2 proto-oncogene)
- MAPT (microtubule associated protein tau)
- PPP2R1A (protein phosphatase 2 scaffold subunit Aalpha)
- CUL1 (cullin 1)
- E2F3 (E2F transcription factor 3)
- TSSK1B (testis specific serine kinase 1B)
- ATR (ATR checkpoint kinase)
- PPP2R2B (protein phosphatase 2 regulatory subunit Bbeta)
- MUS81 (MUS81 structure-specific endonuclease subunit)
- RB1 (RB transcriptional corepressor 1)
- DBF4 (DBF4-CDC7 kinase regulatory subunit)
- ATM (ATM serine/threonine kinase)
- DAPK3 (death associated protein kinase 3)
- TP63 (tumor protein p63)
- LATS2 (large tumor suppressor kinase 2)
- CSNK2B (casein kinase 2 beta)
- NBN (nibrin)
- PKM (pyruvate kinase M1/2)
- RNF8 (ring finger protein 8)
- SRPK1 (SRSF protein kinase 1)
- POLR2L (RNA polymerase II, I and III subunit L)
- TP53 (tumor protein p53)
- BRCA2 (BRCA2 DNA repair associated)
- AATF (apoptosis antagonizing transcription factor)
- UBR5 (ubiquitin protein ligase E3 component n-recognin 5)
- XRCC1 (X-ray repair cross complementing 1)
- ATMIN (ATM interactor)
- RAD50 (RAD50 double strand break repair protein)
- H1-2 (H1.2 linker histone, cluster member)
- MSH2 (mutS homolog 2)
- FOXM1 (forkhead box M1)
- CDC25C (cell division cycle 25C)
- STRAP (serine/threonine kinase receptor associated protein)
- TRIM28 (tripartite motif containing 28)
- HNF4A (hepatocyte nuclear factor 4 alpha)
- ARHGAP1 (Rho GTPase activating protein 1)
- BRCA1 (BRCA1 DNA repair associated)
- PPP2R5A (protein phosphatase 2 regulatory subunit B'alpha)
- PRKDC (protein kinase, DNA-activated, catalytic subunit)
- PLK1 (polo like kinase 1)
- BDNF (brain derived neurotrophic factor)
- CUL4A (cullin 4A)
- VCP (valosin containing protein)
- PPP2R5B (protein phosphatase 2 regulatory subunit B'beta)
- REV3L (REV3 like, DNA directed polymerase zeta catalytic subunit)
- ERCC6 (ERCC excision repair 6, chromatin remodeling factor)
- H2AX (H2A.X variant histone)
- TP73 (tumor protein p73)
- CDC25A (cell division cycle 25A)
- PLK3 (polo like kinase 3)
- RCHY1 (ring finger and CHY zinc finger domain containing 1)
- CHEK1 (checkpoint kinase 1)
- PPP2R5C (protein phosphatase 2 regulatory subunit B'gamma)
- PPP2R5E (protein phosphatase 2 regulatory subunit B'epsilon)
- PPP2R5D (protein phosphatase 2 regulatory subunit B'delta)
- E2F1 (E2F transcription factor 1)
- PML (PML nuclear body scaffold)
- JPH1 (junctophilin 1)
- TP53BP1 (tumor protein p53 binding protein 1)
- MDC1 (mediator of DNA damage checkpoint 1)
- VHL (von Hippel-Lindau tumor suppressor)
- ELAVL1 (ELAV like RNA binding protein 1)
- RPS27A (ribosomal protein S27a)
- KPNA2 (karyopherin subunit alpha 2)
- APP (amyloid beta precursor protein)
- ASF1A (anti-silencing function 1A histone chaperone)
- NR4A1 (nuclear receptor subfamily 4 group A member 1)
- STAT1 (signal transducer and activator of transcription 1)
- PER3 (period circadian regulator 3)
- TTK (TTK protein kinase)
- KAT2B (lysine acetyltransferase 2B)
- MRE11 (MRE11 double strand break repair nuclease)
- PPP2CA (protein phosphatase 2 catalytic subunit alpha)
- UBC (ubiquitin C)
- RAD9A (RAD9 checkpoint clamp component A)
- MDM4 (MDM4 regulator of p53)
- PPP2R2A (protein phosphatase 2 regulatory subunit Balpha)
- MRC1 (mannose receptor C-type 1)
- PSME3 (proteasome activator subunit 3)

Gene list: CHEK2
checkpoint kinase 2. In response to DNA damage and replication blocks, cell cycle progression is halted through the control of critical cell cycle regulators. The protein encoded by this gene is a cell cycle checkpoint regulator and putative tumor suppressor. It contains a forkhead-associated protein interaction domain essential for activation in response to DNA damage and is rapidly phosphorylated in response to replication blocks and DNA damage. When activated, the encoded protein is known to inhibit CDC25C phosphatase, preventing entry into mitosis, and has been shown to stabilize the tumor suppressor protein p53, leading to cell cycle arrest in G1. In addition, this protein interacts with and phosphorylates BRCA1, allowing BRCA1 to restore survival after DNA damage. Mutations in this gene have been linked with Li-Fraumeni syndrome, a highly penetrant familial cancer phenotype usually associated with inherited mutations in TP53. Also, mutations in this gene are thought to confer a predisposition to sarcomas, breast cancer, and brain tumors. This nuclear protein is a member of the CDS1 subfamily of serine/threonine protein kinases. Several transcript variants encoding different isoforms have been found for this gene. [provided by RefSeq, Apr 2012] (NCBI Entrez Gene Database, 11200)
Link: http://www.ncbi.nlm.nih.gov/gene/11200
